GO term: regulation of response to water deprivation
Species: Arabidopsis thaliana
Database: Gene Ontology annotations
Description: Any process that modulates the frequency, rate or extent of response to water deprivation.
Identifier: GO:2000070
Synonyms: regulation of response to dehydration; regulation of response to drought; regulation of response to thirst
Parent terms: is a regulation of response to stress
Regulates: regulates response to water deprivation
Child terms with annotated genes: negative regulation of response to water deprivation (5); positive regulation of response to water deprivation (21)
Aspect: biological process
Evidence codes: IBA biological aspect of ancestor; IDA direct assay; IEA electronic annotation; IEP expression pattern; IMP mutant phenotype

Genes annotated directly (20):
- AT2G41225 (uncharacterized protein): acts upstream of or within, IMP PMID:26220950
- AT2G43230 (Protein kinase superfamily protein): acts upstream of or within, IMP PMID:30967269
- AT4G05590 (pyruvate carrier-like protein): acts upstream of or within, IMP PMID:24842572
- AT4G14300 (RNA-binding (RRM/RBD/RNP motifs) family protein): acts upstream of or within, IMP PMID:26923071 | involved in, IBA
- AT4G35987 (S-adenosyl-L-methionine-dependent methyltransferases superfamily protein): involved in, IMP PMID:24285794
- AT5G52050 (MATE efflux family protein): involved in, IMP PMID:24851876
- CYCH;1 (cyclin H;1): acts upstream of or within, IMP PMID:23656895
- ERF53 (Integrase-type DNA-binding superfamily protein): acts upstream of or within, IEP PMID:22095047
- HCF106 (Bacterial sec-independent translocation protein mttA/Hcf106): acts upstream of or within, IMP PMID:27744298
- KEA1 (K+ efflux antiporter 1): acts upstream of or within, IMP PMID:33485149 | involved in, IEA
- KEA2 (K+ efflux antiporter 2): acts upstream of or within, IMP PMID:33485149 | involved in, IEA
- MTM1: involved in, IMP PMID:19901554
- MYB29 (myb domain protein 29): acts upstream of or within, IDA PMID:28167700; IMP PMID:28167700
- ORS1 (ORGAN SIZE-like protein): acts upstream of or within, IMP PMID:26220950
- OXS3 (oxidative stress 3): involved in, IMP PMID:31540691
- PSB29 (photosystem II reaction center PSB29 protein): acts upstream of or within, IMP PMID:27744298
- SIZ1 (DNA-binding protein with MIZ/SP-RING zinc finger, PHD-finger and SAP domain-containing protein): acts upstream of or within, IMP PMID:17905899
- WRKY46 (WRKY DNA-binding protein 46): involved in, IMP PMID:28576847
- WRKY54 (WRKY DNA-binding protein 54): involved in, IMP PMID:28576847
- WRKY70 (WRKY DNA-binding protein 70): involved in, IMP PMID:28576847

Further genes annotated to more specific terms (26):
- AT4G00990 (Transcription factor jumonji (jmjC) domain-containing protein)
- AT3G53600 (C2H2-type zinc finger family protein)
- PYR1 (Polyketide cyclase/dehydrase and lipid transport superfamily protein)
- MAX2 (RNI-like superfamily protein)
- AT3G05500 (Rubber elongation factor protein (REF))
- CLE25 (CLAVATA3/ESR-RELATED 25)
- RGLG1 (RING domain ligase1)
- AT1G67360 (Rubber elongation factor protein (REF))
- AT3G13672 (TRAF-like superfamily protein)
- MYB100 (myb domain protein 100)
- BDG1 (alpha/beta-Hydrolases superfamily protein)
- RGLG2 (RING domain ligase2)
- ETT (Transcriptional factor B3 family protein / auxin-responsive factor AUX/IAA-like protein)
- MYB60 (myb domain protein 60)
- PSRP2 (RNA-binding (RRM/RBD/RNP motifs) family protein)
- ERD9 (Glutathione S-transferase family protein)
- MYB88 (myb domain protein 88)
- AT3G17410 (Protein kinase superfamily protein)
- MYB22 (myb domain protein 22)
- FLP (Duplicated homeodomain-like superfamily protein)
- AT5G63460 (SAP domain-containing protein)
- CBP60G (Cam-binding protein 60-like G)
- AT4G20350 (oxidoreductase)
- AT1G55660 (FBD, F-box and Leucine Rich Repeat domains containing protein)
- AT2G47780 (Rubber elongation factor protein (REF))
- AT5G58787 (RING/U-box superfamily protein)
